CCUGUAC
Mus musculus, miEAA, miRBase Seed family mature

microRNAs (2):
- mmu-miR-486a-5p
- mmu-miR-486b-5p
